Set: response to axon injury (GO:0048678)
Species: Caenorhabditis elegans
Database: WormEnrichr library GO Biological Process AutoRIF Predicted zscore
Set type: genes predicted for the term from their co-expression with genes already linked to it

Genes (200):
inx-1, F32B5.7, inx-5, K02A6.3, F33G12.6, nlg-1, cnb-1, rei-2, twk-18, abts-3, T13H5.1, fos-1, pqn-18, tpa-1, fln-2, nhr-97, bam-2, C26D10.6, Y97E10AR.1, ZC443.3, kin-2, kin-20, F14B8.5, fkh-9, rga-5,
lim-9, exc-5, lst-2, F43B10.1, slo-1, unc-96, unc-9, gid-2, nfki-1, feh-1, pes-4, fbxl-1, ztf-27, aex-3, math-41, gar-3, T01D3.3, C11E4.6, exc-7, snf-11, pef-1, C14A4.12, M117.1, svh-2, ptp-4A2,
bug-1, dyc-1, F28C1.3, F14B8.6, K03A11.5, T12A7.2, pat-12, egal-1, hda-4, ccb-1, unc-1, pkc-1, mca-2, nhr-19, iff-2, acs-17, kcc-2, egl-15, T23F2.2, srr-4, tmem-24, soc-2, twk-8, sma-9, W06H8.6,
cpna-5, nrfl-1, lin-59, uig-1, rfip-1, unc-14, dsh-1, F26F12.3, dlk-1, unc-103, C35E7.4, svh-5, lin-14, saeg-1, rgs-6, C02B10.3, plc-1, egl-19, sorb-1, mab-31, nhr-100, unc-83, sem-4, ist-1, K09F5.6,
sma-6, rsbp-1, acy-3, pitp-1, C17H11.6, clip-1, sad-1, egl-8, kin-29, unc-73, ipp-5, T10B10.4, unc-13, acy-1, ifp-1, F54E4.3, tps-1, kin-36, cca-1, atgp-1, M02E1.1, camt-1, tmc-1, ceh-18, pqn-62,
spv-1, F11D5.1, vhp-1, F57A8.1, rskn-2, asd-2, T19C3.4, magu-2, nhr-3, plc-3, ptp-1, nhr-40, nhr-1, pqn-89, frm-3, ZC190.4, eat-16, gbb-1, ncx-2, nrx-1, ccch-1, klp-4, nhr-45, F07H5.4, mrp-1,
unc-36, T14B1.1, nhr-31, unc-49, hif-1, T28D6.4, myo-6, tag-343, sek-1, aat-5, unc-10, tax-6, sup-37, unc-43, unc-82, Y54G2A.11, F53A10.2, hlh-11, kvs-5, nep-21, F21D12.3, tag-278, wdr-62, W05F2.4, rcan-1,
mpz-1, mef-2, C34F6.10, F49E2.5, shn-1, apl-1, miz-1, klc-2, nhr-14, ace-2, deb-1, tom-1, nep-26, egl-44, F42C5.9, pac-1, dep-1, unc-80, F54D1.6, K05F1.6, jph-1, hlh-30, nhx-5, ifo-1, kola-1
